intracellular phosphate ion homeostasis
Candida tropicalis MYA-3404, Gene Ontology annotations

A homeostatic process involved in the maintenance of a steady state level of phosphate ions within a cell.

Identifier: GO:0030643
Synonyms: cellular phosphate ion homeostasis; intracellular Pi homeostasis
Parent terms: is a phosphate ion homeostasis; is a intracellular chemical homeostasis
Aspect: biological process
Evidence codes: IEA electronic annotation

Genes annotated directly (1):
- PHO4 (phosphate-sensing transcription factor): acts upstream of or within, IEA
